ZNF354C (zinc finger protein 354C)
Homo sapiens, ChEA3 tissue library, hematopoietic

Content: genes co-expressed with the factor in samples of this tissue

Co-expressed genes (300):
RP11-281O15.7, RP4-777G9.1, CTC-550M4.1, TRAJ8, RP11-484D2.3, RP4-728D4.3, SNRPGP12, EXOGP1, ASPG, RP11-820K3.2, CPNE5, ANKRD30BP1, CARMIL3, SNRPGP17, GJC3, HLA-T, TPTE, AL358113.1, NAALADL1, NANOGP4, CNR2, CLECL1, RP11-39E3.5, MED17, SCARB1,
IGKV2D-10, NDEL1, LYPLA2P2, RP1-253B10.2, MARCKS, IQCB1, ANKRD33B, AC005176.1, PCID2, ULBP1, RP11-163O19.8, GPR37L1, DAOA, SLC35D1, VN1R87P, RPL9P32, SACK1C, ATP5PDP2, RLN2, PYGO1, DDX27, RYK, GIT1, CTC-303L1.1, RP11-76H14.5,
ANP32BP1, KLHL40, TEC, AC021876.4, ESRP2, EIF4A1P10, HLA-L, C16orf82, SAXO6, ELOVL5, BTAF1, FSIP1, EIF2S2P4, SUMO2P6, EIF4A1P12, CNFN, PHKA1, CPHL1P, RASGRP3, DNAI7, CYP4F30P, ERI3, BMPR1B, NELFCD, ABHD1,
ZNF622, AC092638.1, FBXO36P1, MTND4LP19, RIOK1, PDE5A, RP11-192C21.1, RRN3, IGKJ4, TNRC6B, RTN4IP1, NUDCD2, COMMD1, RPL7P27, GPAA1P2, TXNDC16, HPN, RP11-621H8.1, RP11-456N14.6, RPSAP47, ARL6, CFAP206, AC073415.2, CTD-2553L13.7, ELAC1,
RP11-290P14.2, SNRPGP5, SLCO4C1, RETREG2, ZDHHC11, CTD-2057J6.2, SDAD1P1, C1orf174, CDC42P6, ADGRF3, CTC-281F24.2, PSME4, AP1S2P1, ALDH8A1, AC092933.4, RP5-1198O20.5, ACAD8, BIVM, APOBEC3D, RP1-223H12.5, AC104308.2, MYBL2, PER3, VOPP1, ANXA2P2,
SEPTIN14P19, PTS, CTD-2244C20.1, RP11-102D18.1, RP11-96L14.8, MTCO1P20, METTL3, AC079776.6, GS1-410F4.5, OR7A17, ATP5MGP7, OR52B6, PARGP1, RP11-137L10.5, TNFRSF13C, TMEM78, RP11-108A14.2, ULK4P2, IRF2BPL, AL008723.1, ATXN3L, RP11-290L1.6, ST6GAL1, RP11-302B13.5, SPDYE16,
CAPN5, GPD2, MPC2, PRDM2, NPPA, RP11-311P8.2, RPS19BP1, TMEM185AP1, ACYP1, SMAD9, DERL2, ERGIC1, DDX3X, GAGE10, KCTD19, ETF1, IL6STP1, TRAPPC10, TMEM175, LIN7C, JHY, CTSLP2, MRPL14, ASS1P2, TCEA2,
KCNAB1, RPL12P19, KMT2E, RPL23AP18, LHX3, CCDC83, DLGAP4, AL590235.1, GOLM2P1, ERMN, BMS1P10, POLK, ATP1B4, AC110602.1, PPP1R12A, FLJ42102, TRAF5, EFNA1, TMEM185A, SPDYE3, AF186192.5, TAL1, RP11-516A11.1, RP11-611L7.2, RP11-453N18.1,
MTMR6, ELK3, GRK7, MED19, AC018865.11, EDA, RP11-386I23.1, SARDH, ZNF367, PEBP1P3, RFPL1, NSMCE4A, SNRPGP9, CCDC74A, RPL9P30, ZCWPW2, CDK14, RP11-599B13.6, RP13-198D9.4, AC008753.3, CHRNB4, CREB1, WIF1, NDUFAF8, SPIN1,
RPL23AP17, SEPTIN7, RP11-66B24.3, HSPE1P8, RUBCN, ZNF90, NMNAT1P1, RP5-836E8.1, NT5C1B, VAPB, CSRP2, LIMCH1, RP4-592A1.2, FZD7, MATCAP2, HAT1, PLS3, AC016292.3, CCDC91, BCL2A1, RP11-130L8.3, KCNK12, SURF2, LETM1, NHS,
LPIN1, CILK1, PSG7, FABP4, RP11-62C3.8, TBC1D3G, RP11-613C6.4, WDR19, HECW2, CTC-326K19.6, PDZK1, METTL9, RPL18AP15, SPINK1, RP11-586D5.3, SNX18P8, LDHAL6DP, MIPEPP1, RPS10P28, CAB39, TBC1D3H, ANKRD20A9P, RANP1, LRRD1, RP11-125F14.2,
RPL23AP4, PHOSPHO2, ACKR5, RP11-366M4.1, THAP4, CCDC8, C11orf24, AP1AR, RP11-235E17.2, PSG1, SMOC1, TRUB1, RPL15P21, GPIHBP1, CACFD1, RP11-157D18.2, UACA, FAM184B, RP11-728K20.1, BTNL9, RP11-613H2.2, RP11-792A8.1, BANK1, NFKBIE, ADRA1A
